# GPR45

Organism: Homo sapiens
Source: Harmonizome dataset Pathway Commons Protein-Protein Interactions
Set type: interacting protein
Association: protein-protein associations from low-throughput or high-throughput protein-protein interaction data
Measurement: association by data aggregation

G protein-coupled receptor 45. This intronless gene encodes a member of the G protein-coupled receptor (GPCR) family. Members of this protein family contain seven putative transmembrane domains and may mediate signaling processes to the interior of the cell via activation of heterotrimeric G proteins. This protein may function in the central nervous system. [provided by RefSeq, Jul 2008] (NCBI Entrez Gene Database, 11250)

Genes (4):
- NCK1 (NCK adaptor protein 1)
- GRB2 (growth factor receptor bound protein 2)
- FYN (FYN proto-oncogene, Src family tyrosine kinase)
- ABL1 (ABL proto-oncogene 1, non-receptor tyrosine kinase)

Link: http://www.ncbi.nlm.nih.gov/gene/11250
